GO term: collagen type X trimer
Species: Gallus gallus
Database: Gene Ontology annotations
Description: A collagen homotrimer of alpha1(X) chains; type X collagen triple helices form hexagonal networks (sheets).
Identifier: GO:0005599
Parent terms: is a network-forming collagen trimer; part of hexagonal collagen network
Aspect: cellular component
Evidence codes: IBA biological aspect of ancestor

Genes annotated directly (1):
- COL10A1 (collagen type X alpha 1): part of, IBA
